Organism: Xenopus laevis
Source: Gene Ontology annotations
Aspect: cellular component
Evidence codes: IDA direct assay; ISS sequence or structural similarity

Genes annotated directly (3):
- fkbp1a.L (FKBP prolyl isomerase 1A L homeolog): located in, IDA PMID:9857007
- fkbp1b.S (FKBP prolyl isomerase 1B S homeolog): located in, IDA PMID:9857007
- rtn2.L (reticulon 2 L homeolog): located in, ISS

GO term: terminal cisterna
The portion of sarcoplasmic reticulum devoted to calcium ion storage and calcium ion release.
Identifier: GO:0014802
Parent terms: is a endoplasmic reticulum subcompartment; part of sarcoplasmic reticulum
